Organism: Homo sapiens
Source: Gene Ontology annotations
Aspect: biological process
Evidence codes: IDA direct assay; IMP mutant phenotype

Genes annotated directly (19):
- BAX (BCL2 associated X, apoptosis regulator): involved in, IDA PMID:9388232
- SYMPK (symplekin scaffold protein): involved in, IMP PMID:29158257
- MITD1 (microtubule interacting and trafficking domain containing 1): involved in, IMP (has input IST1; has input VPS4A) PMID:23015756
- DNAJB2 (DnaJ heat shock protein family (Hsp40) member B2): involved in, IDA PMID:7957263
- XIRP1 (xin actin binding repeat containing 1): involved in, IMP PMID:15454575
- TMC8 (transmembrane channel like 8): involved in, IDA (has input TRAF2; has input TRADD) PMID:23429285
- NES (nestin): involved in, IDA PMID:21185309
- PSME3IP1 (proteasome activator subunit 3 interacting protein 1): involved in, IMP PMID:29934401
- GOLGA2 (golgin A2): involved in, IDA PMID:18167358
- AURKA (aurora kinase A): involved in, IDA (has input KIF18B; has input KIF2C) PMID:21820309
- ITGB1BP1 (integrin subunit beta 1 binding protein 1): involved in, IDA PMID:12473654
- MAPK8 (mitogen-activated protein kinase 8): involved in, IDA PMID:21095239
- EFHB (EF-hand domain family member B): involved in, IMP PMID:30481768
- GTF2F1 (general transcription factor IIF subunit 1): involved in, IMP PMID:8662660
- SLPI (secretory leukocyte peptidase inhibitor): involved in, IDA PMID:19333378
- RACK1 (receptor for activated C kinase 1): involved in, IDA (has input BCL2L1; has input BAX) PMID:20541605
- DDX11 (DEAD/H-box helicase 11): involved in, IMP PMID:26089203
- STYX (serine/threonine/tyrosine interacting protein): involved in, IDA (has input SKP1; has input FBXW7) PMID:28007894
- ROCK1 (Rho associated coiled-coil containing protein kinase 1): involved in, IDA (has input HTT; has input PFN1; has input ACTG1; has input PFN1) PMID:18573880

Further genes annotated to more specific terms (1):
- PTPRF (protein tyrosine phosphatase receptor type F)

GO term: negative regulation of protein binding
Any process that stops, prevents, or reduces the frequency, rate or extent of protein binding.
Identifier: GO:0032091
Synonyms: down regulation of protein binding; down-regulation of protein binding; downregulation of protein binding
Parent terms: is a regulation of protein binding; is a negative regulation of binding
Child terms with annotated genes: negative regulation of receptor binding (1)
